Tetrahymena thermophila SB210: curated Gene Ontology annotations
Source: UniProt-GOA
Evidence codes: EXP inferred from experiment; IDA direct assay; IMP mutant phenotype; IPI physical interaction; ISS sequence or structural similarity; TAS traceable author statement

RNA methylation (biological process, GO:0001510)
- HEN1 (Small RNA 2'-O-methyltransferase): involved in, IDA PMID:19240163

axoneme assembly (biological process, GO:0035082)
- CFAP206 (Cilia- and flagella-associated protein 206): involved in, IMP PMID:25540426
- TTLL3A (Tubulin glycylase 3A): involved in, IMP PMID:19531357
- TTLL3B (Tubulin glycylase 3B): involved in, IMP PMID:19531357

cell motility (biological process, GO:0048870)
- CFAP206: involved in, IMP PMID:25540426

centrosome cycle (biological process, GO:0007098)
- TTHERM_01308010 (POC1 centriolar protein homolog): involved in, IMP PMID:20008567

cilium assembly (biological process, GO:0060271)
- TTLL3A: involved in, IMP PMID:19531357
- TTLL3B: involved in, IMP PMID:19531357

cilium movement (biological process, GO:0003341)
- CFAP206: involved in, IMP PMID:25540426
- CFAP251 (Cilia- and flagella-associated protein 251): involved in, IMP PMID:25694453
- CFAP61 (Cilia- and flagella-associated protein 61): involved in, IMP PMID:25694453

cilium organization (biological process, GO:0044782)
- CFAP251: involved in, IDA PMID:25694453
- CFAP61: involved in, IMP PMID:25694453

programmed DNA elimination (biological process, GO:0031049)
- HEN1: involved in, IMP PMID:19240163

protein polyglutamylation (biological process, GO:0018095)
- Ttll6a (Probable beta-tubulin polyglutamylase): involved in, IDA PMID:15890843
- Ttll1 (Probable alpha-tubulin polyglutamylase Ttll1): involved in, IDA PMID:15890843

protein polyglycylation (biological process, GO:0018094)
- TTLL3F (Tubulin glycylase 3F): involved in, TAS PMID:19531357
- TTLL3A: involved in, IDA PMID:19531357
- TTLL3D (Tubulin glycylase 3D): involved in, TAS PMID:19531357
- TTLL3E (Tubulin glycylase 3E): involved in, TAS PMID:19531357
- TTLL3B: involved in, IDA PMID:19531357
- TTLL3C (Tubulin glycylase 3C): involved in, TAS PMID:19531357

regulation of microtubule cytoskeleton organization (biological process, GO:0070507)
- TTHERM_00355780 (Alpha-tubulin N-acetyltransferase): involved in, IMP PMID:20829795

telomerase RNA stabilization (biological process, GO:0090669)
- TAP65 (La-related protein 7 homolog): involved in, IDA PMID:22705372

telomerase catalytic core complex assembly (biological process, GO:1904868)
- TAP65: involved in, IDA PMID:15696174; involved in, IDA PMID:16507983; involved in, IDA PMID:17322903

telomere maintenance via telomerase (biological process, GO:0007004)
- TAP50 (Telomerase-associated protein of 50 kDa): involved in, IMP PMID:19941821
- TAP45 (Telomerase-associated protein of 45 kDa): involved in, IMP PMID:15131081
- TAP65: involved in, IDA PMID:15696174; involved in, IMP PMID:15131081
- TEB1 (Telomeric repeat-binding subunit 1): involved in, IMP PMID:25225329; involved in, IMP PMID:19941821; involved in, IMP PMID:22143754
- TAP19 (Telomerase-associated protein of 19 kDa): involved in, IMP PMID:19941821
- TERT (Telomerase reverse transcriptase): involved in, IDA PMID:15696174

9+2 motile cilium (cellular component, GO:0097729)
- CFAP251: located in, IDA PMID:25694453
- CFAP61: located in, IDA PMID:25694453

A axonemal microtubule (cellular component, GO:0097649)
- CFAP206: colocalizes with, IDA PMID:25540426

DNA replication factor A complex (cellular component, GO:0005662)
- RPA2 (Replication protein A 14 kDa subunit): part of, IDA PMID:27895115
- RPA1 (Replication protein A 70 kDa DNA-binding subunit): part of, IDA PMID:27895115

ciliary basal body (cellular component, GO:0036064)
- TTHERM_01308010: located in, IDA PMID:20008567

cilium (cellular component, GO:0005929)
- TTLL3F: located in, IDA PMID:19531357
- TTLL3A: located in, IDA PMID:19531357
- TTLL3E: located in, IDA PMID:19531357
- TTLL3B: located in, IDA PMID:19531357
- TTLL3C: located in, IDA PMID:19531357

cytoplasm (cellular component, GO:0005737)
- RPL5 (Large ribosomal subunit protein uL18): located in, ISS

macronucleus (cellular component, GO:0031039)
- HEN1: located in, IDA PMID:19240163

membrane (cellular component, GO:0016020)
- THC1 (Squalene-tetrahymanol cyclase THC1): located in, EXP PMID:1892870

motile cilium (cellular component, GO:0031514)
- CFAP206: located in, IDA PMID:25540426

nucleus (cellular component, GO:0005634)
- RPA2: located in, ISS
- HEN1: located in, EXP PMID:19240163
- CNA1 (Histone H3-like centromeric protein CNA1): located in, EXP PMID:16738316
- RPL5: located in, ISS

radial spoke (cellular component, GO:0001534)
- CFAP206: part of, IDA PMID:25540426

telomerase holoenzyme complex (cellular component, GO:0005697)
- TAP50: part of, IDA PMID:26472759; part of, IDA PMID:23552895; part of, IDA PMID:19941821
- RPA2: part of, IDA PMID:27895115; part of, IDA PMID:26472759
- TAP45: part of, IDA PMID:15131081; part of, IDA PMID:26472759; part of, IDA PMID:23552895
- TAP65: part of, IDA PMID:15131081; part of, IDA PMID:15696174; part of, IDA PMID:16507983
- TEB1: part of, IDA PMID:25225329; part of, IDA PMID:27895115; part of, IDA PMID:26472759
- TAP75 (Telomerase-associated protein of 75 kDa): part of, IDA PMID:26472759
- TAP19: part of, IDA PMID:26472759; part of, IDA PMID:23552895; part of, IDA PMID:19941821
- TERT: part of, IDA PMID:15696174; part of, IDA PMID:20713447; part of, IDA PMID:26472759

DNA polymerase activity (molecular function, GO:0034061)
- TERT: enables, EXP PMID:10944124; enables, EXP PMID:16462747; enables, EXP PMID:15696174

O-methyltransferase activity (molecular function, GO:0008171)
- HEN1: enables, IDA PMID:19240163

RNA methyltransferase activity (molecular function, GO:0008173)
- HEN1: enables, IDA PMID:19240163

alcohol-forming very long-chain fatty acyl-CoA reductase (NADP+) activity (molecular function, GO:0080019)
- TTHERM_00221020 (Phospholipid/glycerol acyltransferase domain-containing protein): enables, IDA PMID:24917677

glycerone-phosphate O-acyltransferase activity (molecular function, GO:0016287)
- TTHERM_00221020: enables, IDA PMID:24917677

molecular adaptor activity (molecular function, GO:0060090)
- TTHERM_00497990 (Eukaryotic translation initiation factor 4C): enables, EXP PMID:23851459

protein binding (molecular function, GO:0005515)
- HEN1: enables, IPI with UniProtKB:Q8MXZ9 PMID:19240163
- TAP45: enables, IPI with UniProtKB:D2CVN7 PMID:26551074
- TTHERM_01276320 (Uncharacterized protein): enables, IPI with UniProtKB:Q8MXZ9 PMID:20211138
- TAP19: enables, IPI with UniProtKB:Q6JXI5 PMID:26551074

protein-glycine ligase activity (molecular function, GO:0070735)
- TTLL3F: enables, TAS PMID:19531357
- TTLL3A: enables, IDA PMID:19531357
- TTLL3D: enables, TAS PMID:19531357
- TTLL3E: enables, TAS PMID:19531357
- TTLL3B: enables, IDA PMID:19531357
- TTLL3C: enables, TAS PMID:19531357

protein-glycine ligase activity, elongating (molecular function, GO:0070737)
- TTLL3B: enables, IDA PMID:19531357

protein-glycine ligase activity, initiating (molecular function, GO:0070736)
- TTLL3A: enables, IDA PMID:19531357

single-stranded telomeric DNA binding (molecular function, GO:0043047)
- TEB1: enables, IDA PMID:25225329; enables, IDA PMID:19941821; enables, IDA PMID:22143754

small RNA 2'-O-ribose methyltransferase activity (molecular function, GO:0090486)
- HEN1: enables, EXP PMID:19240163

telomerase RNA binding (molecular function, GO:0070034)
- TAP65: enables, IDA PMID:15131081; enables, IDA PMID:15696174; enables, IDA PMID:16507983
- TERT: enables, IDA PMID:16462747

telomerase activity (molecular function, GO:0003720)
- TERT: enables, IDA PMID:10944124; enables, IDA PMID:16462747; enables, IDA PMID:15696174

telomeric repeat DNA binding (molecular function, GO:0042162)
- TERT: enables, IDA PMID:16462747

tetrahymanol synthase activity (molecular function, GO:0034073)
- THC1: enables, EXP PMID:32561581; enables, EXP PMID:1892870

tubulin N-acetyltransferase activity (molecular function, GO:0019799)
- TTHERM_00355780: enables, IDA PMID:20829795

tubulin binding (molecular function, GO:0015631)
- Ttll6a: enables, ISS

tubulin-glutamic acid ligase activity (molecular function, GO:0070740)
- Ttll6a: enables, IDA PMID:15890843
- Ttll1: enables, IDA PMID:15890843

zinc ion binding (molecular function, GO:0008270)
- TEB1: enables, IDA PMID:22143754
